Organism: Homo sapiens
Source: Enrichr library DepMap CRISPR GeneDependency CellLines 2023
Set type: genes whose CRISPR knockout reduces the fitness of a cancer cell line
Resource: https://depmap.org/

Genes (284):
TRIT1, OR1E2, OTUD5, USE1, MXRA7, TOX4, B3GAT3, ANTXRL, KRTAP5-3, NDUFA13, PDCD5, RNF40, ORC3, TSPYL5, VTI1B, RTRAF, ASNS, RNF168, CACNB3, KMT2D, PSTK, NR2C2AP, UBR5, TRIP12, UNC50,
CEND1, TNNT2, CCDC12, MPHOSPH8, NAA35, MAEA, RAD51B, G6PD, KRTAP5-1, TASOR2, GPX8, PHGDH, CHTF18, ZNF236, ATXN10, WDR26, CERS2, OR4D9, TSEN34, TRAPPC2L, AGAP9, KRABD5, VPS54, DIDO1, PFDN4,
CREBBP, NFYA, INTS15, CCNT1, WDR48, KPNA2, CEP85, GOLGA8N, MED24, SDHA, SLC25A19, KATNB1, RPRD1B, PCNX3, PNKP, POLR1G, SLC25A5, UBE2H, PSAT1, RAC3, TBC1D10B, CAND1, SDHB, REV3L, SLC16A1,
VPS52, EXTL3, EPOP, PRDM10, POLR3D, PPHLN1, LCE1B, TRMT61A, NSRP1, GCN1, GOT2, OR4N2, CEPT1, EIF2AK4, TXNRD1, EIF5B, EEFSEC, DDX1, TACC3, CXXC1, ITGB5, KDM8, THRAP3, SNRPA, SLC38A2,
CWC25, TXNDC17, RFC1, ELMO2, INHBE, NSMCE2, ATG9A, ATP23, KRTAP17-1, NUTM2A, ZNF217, IGF1R, PRPF39, OR5L2, MT1G, CD276, H3-3B, DPY30, CHTF8, TEN1, JTB, ARMC5, SMARCA2, GLUL, AQP7,
BRCA1, RANBP1, UBE2S, DHX30, LENG1, SNRNP48, PTK2, CEP131, UBE2V1, PTBP1, BAP1, RGPD4, SLC25A38, OR8A1, ATP5MC2, EXOC8, TAF13, GTF3C6, MRE11, KLF16, TROAP, TUBB4B, CTDNEP1, MAPK14, HMGN1,
GON4L, ZNRD2, CSDE1, LIN37, VCL, DUXA, BET1, MTF1, CDC25A, TRAPPC13, C9orf78, SINHCAF, PDK2, ANAPC13, TDP2, QRSL1, DLD, UBIAD1, ITGAV, DLST, TEAD1, TUFM, JMJD6, SVBP, MT2A,
GOLGA6L6, PRCC, ASH2L, ARHGAP11A, ASCC3, ADAT3, COASY, VPS4A, ENO1, KDSR, COXFA4, DLGAP5, FERMT2, FGFR1, USP18, YAP1, BARD1, CNN2, RICTOR, MED7, CNOT2, MCTS1, ALG10B, PALB2, FOSL1,
FOXM1, GPI, UTP14A, NFRKB, GUCA2A, MARCHF5, LIAS, COG7, HNRNPA2B1, THOC6, OST4, GOLGA6D, EXT2, STN1, POC1A, LIG1, POM121, MCMBP, TRMT6, APEX2, KGD4, TMX2, GCSH, LSM14A, SEPHS2,
HSD17B12, OR7G2, SEPSECS, PDCL3, NDE1, ZNF658, ZFP36L1, WAC, CCNC, NAF1, DDA1, VPS53, TNPO1, ARPC2, FANCI, STARD7, DOLK, CDS2, LST1, UBA6, DCP2, RGP1, TLN1, WWTR1, VPS16,
HNRNPA1L2, TYRO3, AMY2A, OR8I2, PC, DCTN1, BIRC6, BRCA2, VEZT, SFTA2, PSME1, SCG5, LRRC37A2, TPRKB, SPAG5, RHOA, NSMCE1, SPATA31A7, MAPKAP1, XRCC2, VCPIP1, KIAA1143, SDHAF2, NUP35, NUP58,
CEP55, LEMD2, SLC35B2, MIX23, C18ORF21, PNISR, CDC25B, HNRNPA1, KEAP1

Gene list: RERF-LC-AI
